ZNF703
Homo sapiens, Enrichr library BioPlex 2017

Set type: proteins that physically interact with the named protein or belong to its complex
Resource: http://bioplex.hms.harvard.edu/

Genes (23):
- SUPV3L1 (Suv3 like RNA helicase)
- VSX2 (visual system homeobox 2)
- HAO2 (hydroxyacid oxidase 2)
- NR1D2 (nuclear receptor subfamily 1 group D member 2)
- SLC25A11 (solute carrier family 25 member 11)
- MSX2 (msh homeobox 2)
- TCEAL1 (transcription elongation factor A like 1)
- BAG4 (BAG cochaperone 4)
- SLC5A8 (solute carrier family 5 member 8)
- C6orf141 (chromosome 6 open reading frame 141)
- PLPPR2 (phospholipid phosphatase related 2)
- HSPBP1 (HSPA (Hsp70) binding protein 1)
- TEKT3 (tektin 3)
- HOXA1 (homeobox A1)
- TIGD5 (tigger transposable element derived 5)
- CLASRP (CLK4 associating serine/arginine rich protein)
- SBSPON (somatomedin B and thrombospondin type 1 domain containing)
- TIMCC (TIM double twin CX3C motif chaperone)
- HSPA8 (heat shock protein family A (Hsp70) member 8)
- GANAB (glucosidase II alpha subunit)
- DCAF7 (DDB1 and CUL4 associated factor 7)
- CD209 (CD209 molecule)
- ESRP1 (epithelial splicing regulatory protein 1)
